Organism: Canis lupus familiaris
Source: Gene Ontology annotations
Aspect: biological process
Evidence codes: IEA electronic annotation

Genes annotated directly (1):
- TRAF2 (TNF receptor associated factor 2): involved in, IEA

GO term: TORC2 complex disassembly
The disaggregation of a TORC2 complex into its constituent components.
Identifier: GO:1905670
Synonyms: rapamycin and nutrient-insensitive TOR complex disassembly; TOR complex 2 disassembly; TORC 2 complex disassembly; TORC2 disassembly
Parent terms: is a protein-containing complex disassembly
